Organism: Macaca mulatta
Source: Gene Ontology annotations
Aspect: biological process
Evidence codes: IEA electronic annotation

Genes annotated directly (1):
- TOX (thymocyte selection associated high mobility group box): involved in, IEA

GO term: NK T cell lineage commitment
The process in which a pro-T cell becomes committed to becoming an NK T cell.
Identifier: GO:0002364
Synonyms: natural killer T lymphocyte lineage commitment; natural killer T-cell lineage commitment; natural killer T-lymphocyte lineage commitment; NK T lymphocyte lineage commitment; NK T-cell lineage commitment; NK T-lymphocyte lineage commitment
Parent terms: is a alpha-beta T cell lineage commitment; part of NK T cell differentiation
